Organism: Homo sapiens
Source: Probes & Drugs

Targets (8):
- MLST8 (MTOR associated protein MLST8): biochemical pActivity 6.72
- MTOR (mechanistic target of rapamycin kinase): biochemical pActivity 6.72
- PIK3CA (phosphatidylinositol-4,5-bisphosphate 3-kinase catalytic subunit alpha): biochemical pActivity 7.41
- PIK3CB (phosphatidylinositol-4,5-bisphosphate 3-kinase catalytic subunit beta): biochemical pActivity 6.95
- PIK3CD (phosphatidylinositol-4,5-bisphosphate 3-kinase catalytic subunit delta): biochemical pActivity 7.37
- PIK3CG (phosphatidylinositol-4,5-bisphosphate 3-kinase catalytic subunit gamma): biochemical pActivity 8.05
- PRKDC (protein kinase, DNA-activated, catalytic subunit): biochemical pActivity 6.82
- RPTOR (regulatory associated protein of MTOR complex 1): biochemical pActivity 6.72

Compound: XL765
